Transcription factor: LMX1B (LIM homeobox transcription factor 1 beta)
Species: Homo sapiens
Database: ChEA3, GTEx co-expression library
Content: the 300 genes whose expression follows the factor's most closely across GTEx samples

Co-expressed genes (300):
IRX5 TRPS1 IRX1 TFAP2B VTCN1 SFRP1 LINC01819 ROCR IRX3 LINC01152 STAC2 GABRP IRX2 ALX4 TFAP2C ANKRD30A SCGB1D2 CLDN8 ATP6V1B1 ATP13A5 ARHGAP40 GATA3 TFAP2A GATA3-AS1 SLC28A3
OXTR MUCL1 OBP2B LINC00993 KIT ITPRID1 CITED4 LINC00504 KRT17 SLC39A6 FOXI1 CYP4Z2P NFIB LINC01761 PPP1R13L MELTF IL20RA ATP6V0A4 ELF5 OVCH2 SLC6A3 MAP3K1 LINC01875 HCAR1 DST
IFFO2 LAMC2 WEE1 KLK5 CASZ1 ANO1 COL17A1 EFNA5 EPHB3 ST8SIA6 TNS4 TPTEP1 KRT80 NLRP13 JAG2 HES1 EN1 HOXC13-AS CA6 KRT23 KLHL1 DMKN AZGP1 DSC1 ADAM15
SERHL2 POU2F3 KLC3 CTNNBIP1 SERPINA12 RNF39 DEGS1 NKPD1 CX3CL1 RASSF10 BPIFC GPNMB DSG1 DLX3 TMEM45A ATP6V1C2 LY6G6C TMPRSS13 TUFT1 THEM5 KRT10 CASP14 CYP27C1 BBOX1 PNLIPRP3
ALOXE3 TNFRSF19 EGFR ABCA12 IRF6 VANGL2 KRT14 DCD KLF4 TM4SF1-AS1 PKP1 PPP1R14C OXGR1 LAMA3 KRTDAP PI15 WFDC5 NLRP8 KRT1 SDR42E1 TGM5 CXCL14 PSAPL1 CDSN ACER1
HS3ST6 RNF227 ADGRF2P C6orf15 POF1B SERTAD4 NIPAL4 IRX4 VAV3 ALOX12B TINCR GJB4 EFNA3 RPS18 SIK1 MIDEAS AUTS2 KRT77 SERPINB7 LGALS7 DSP GSC HELT APCDD1 KPLCE
AADACL2 PARD6G NECTIN4 GAN CARD14 CLEC2A PERP TANC1 EEF2K SCGB2A2 LIPM TMEM213 KPRP PLA2G4E JUP SLC12A2 PLA2G4F CALML5 IGFL2 AHNAK2 SBSN FOXN1 LINC02247 CYP4F22 DSC3
DCST2 ASPRV1 LYPD5 GSDMA RDH13 LORICRIN HR KLK7 ALDH3B2 EEF1G EDDM13 SPTLC3 FLG H3-3B SPPL3 KCNK7 LYPD6B IGFL3 IGSF3 ERBB2 RPLP1 OR5P3 RDH12 TRPM1 ARHGEF5
ANKRD35 LCE2B CLDN1 FLG2 PLPP2 RPS14 PLA2G2F BHLHE40 LAMB4 MAML2 SDR9C7 GJB3 C2CD4D SERPINB5 ACVR2A CDHR1 NR1D1 TP63 RNH1 EGLN3 LINC01235 CAMSAP3 GAL3ST4 TYR STC2
ZNF750 EFNA4 EXOC6B LGALSL MLANA RPL8 LINC00640 MNMIP1 OVOL2 L3MBTL4 OR5P2 BNIPL TRIM29 CELSR1 ARHGEF38-IT1 LIPK TMEM86A IL37 OBP2A SP6 GLI3 WNT3 UGT3A2 IRF2BP2 DLX5
ADGRF4 TMEM101 NOP53 IL38 ARL15 LCE1C KLK14 MYB ETV3 SYT8 RPL32 TMEM237 COL7A1 LCE1A GRHL2 UNC93A LINC01805 LCE1B PANK2 SACK1F LCE6A SACK1G KRT15 RORA CA12
ACAD9 ADGRD2 IL22RA2 ETV6 LINC01550 HOXB8 TFCP2L1 IRX2-DT OR2A7 LCE2C KLF8 EFS DAAM1 SDC4 KLRF2 EXPH5 SOSTDC1 LINC01254 BLMH ARHGEF19 LMNA SACK1B SLC18A2 ZFP36L1 KCNAB1-AS1
